# Peripheral_blood_stem_cell

Organism: Homo sapiens
Source: Enrichr library Jensen TISSUES
Set type: genes or proteins expressed in a tissue or cell type
Resource: http://tissues.jensenlab.org/

Genes (22):
- CD38 (CD38 molecule)
- FLT3 (fms related receptor tyrosine kinase 3)
- EPO (erythropoietin)
- ABL1 (ABL proto-oncogene 1, non-receptor tyrosine kinase)
- IL3 (interleukin 3)
- THY1 (Thy-1 cell surface antigen)
- KITLG (KIT ligand)
- PTPRC (protein tyrosine phosphatase receptor type C)
- CD8A (CD8 subunit alpha)
- NCAM1 (neural cell adhesion molecule 1)
- CD4 (CD4 molecule)
- CR1 (complement C3b/C4b receptor 1 (Knops blood group))
- THPO (thrombopoietin)
- CD33 (CD33 molecule)
- MYOM2 (myomesin 2)
- CD34 (CD34 molecule)
- TET2 (tet methylcytosine dioxygenase 2)
- CSF2 (colony stimulating factor 2)
- FXYD5 (FXYD domain containing ion transport regulator 5)
- CXCR4 (C-X-C motif chemokine receptor 4)
- IL2 (interleukin 2)
- CD19 (CD19 molecule)
